Gene set: GOBP_POSITIVE_REGULATION_OF_GLUTAMATE_RECEPTOR_SIGNALING_PATHWAY
Species: Mus musculus
Database: MSigDB 2026.2.Mm, GO biological process
Description: positive regulation of glutamate receptor signaling pathway
Exact source: GO:1900451

Members (11):
- Adrb2 (adrenergic receptor, beta 2)
- Ccl2 (C-C motif chemokine ligand 2)
- Ccr2 (C-C motif chemokine receptor 2)
- Ephb2 (Eph receptor B2)
- Ifng (interferon gamma)
- Ifngr2 (interferon gamma receptor 2)
- Necab2 (N-terminal EF-hand calcium binding protein 2)
- Nlgn3 (neuroligin 3)
- Prnp (prion protein)
- Shank3 (SH3 and multiple ankyrin repeat domains 3)
- Unc13a (unc-13 homolog A)
